increased carbon dioxide production
Mus musculus, Mouse Genome Informatics, Mammalian Phenotype annotations of single-gene genotypes

increase in the rate at which carbon dioxide leaves the blood and enters the alveolar gas

Identifier: MP:0008963
Synonyms: increased carbon dioxide emission
Parent terms: is a abnormal carbon dioxide production

Genes whose perturbation gives this phenotype (36):
- Rad18 (RAD18 E3 ubiquitin protein ligase): Rad18<tm1a(EUCOMM)Wtsi>/Rad18<tm1a(EUCOMM)Wtsi> PMID:24652767
- Nsun2 (NOL1/NOP2/Sun domain family member 2): Nsun2<tm1a(EUCOMM)Wtsi>/Nsun2<tm1a(EUCOMM)Wtsi> PMID:24652767
- Ncoa3 (nuclear receptor coactivator 3): Ncoa3<tm1Jxu>/Ncoa3<tm1Jxu> PMID:18957541
- Ccny (cyclin Y): Ccny<tm1.1Smoc>/Ccny<tm1.1Smoc> PMID:26161966
- Slc13a5 (solute carrier family 13 (sodium-dependent citrate transporter), member 5): Slc13a5<tm1.2Helf>/Slc13a5<tm1.2Helf> PMID:21803289
- Zfp217 (zinc finger protein 217): Zfp217<em1Sjia>/Zfp217<+> PMID:34065474
- C1qtnf2 (C1q and tumor necrosis factor related protein 2): C1qtnf2<tm1Lex>/C1qtnf2<tm1Lex> PMID:31439668
- Nr2c2 (nuclear receptor subfamily 2, group C, member 2): Nr2c2<tm1Amj>/Nr2c2<tm1Amj> PMID:20864514
- Rps6kb1 (ribosomal protein S6 kinase B1): Rps6kb1<tm1Nte>/Rps6kb1<tm1Nte> PMID:28178239
- Arv1 (ARV1 homolog, fatty acid homeostasis modulator): Arv1<tm1.2Radr>/Arv1<tm1.2Radr> PMID:26479315; Arv1<tm1.2Geno>/Arv1<tm1.2Geno> PMID:29491146
- Timp3 (tissue inhibitor of metalloproteinase 3): Timp3<tm1Osya>/Timp3<tm1Osya> PMID:24736588
- Clstn3 (calsyntenin 3): Clstn3<tm1b(EUCOMM)Hmgu>/Clstn3<tm1b(EUCOMM)Hmgu> PMID:32382066
- Agpat2 (1-acylglycerol-3-phosphate O-acyltransferase 2): Agpat2<tm1Garg>/Agpat2<tm1Garg> PMID:19187773
- Mark4 (MAP/microtubule affinity regulating kinase 4): Mark4<Gt(XG191)Byg>/Mark4<Gt(XG191)Byg> PMID:22992738
- Ins2 (insulin II): Ins2<Akita>/? PMID:17911348
- Adipoq (adiponectin, C1Q and collagen domain containing): Adipoq<tm1Ish>/Adipoq<tm1Ish> PMID:23684624
- Slurp1 (secreted Ly6/Plaur domain containing 1): Slurp1<tm1Lex>/Slurp1<tm1Lex> PMID:24499735
- Fto (FTO alpha-ketoglutarate dependent dioxygenase): Fto<tm1Urt>/Fto<tm1Urt> PMID:19234441; Fto<I367F>/Fto<I367F> PMID:19680540; Fto<I367F>/Fto<+> PMID:19680540
- Immt (inner membrane protein, mitochondrial): Immt<Gt(AW0256)Wtsi>/Immt<+> PMID:36974636
- Hif1an (hypoxia-inducible factor 1, alpha subunit inhibitor): Hif1an<tm1.2Rsjo>/Hif1an<tm1.2Rsjo> PMID:20399150
- Chd7 (chromodomain helicase DNA binding protein 7): Chd7<Whi>/Chd7<+> PMID:36232804
- Alkal2 (ALK and LTK ligand 2): Alkal2<tm1Schl>/Alkal2<tm1Schl> PMID:35412887; Alkal2<tm1a(EUCOMM)Hmgu>/Alkal2<tm1a(EUCOMM)Hmgu> PMID:35412887
- Akap9 (A kinase anchor protein 9): Akap9<tm1a(KOMP)Wtsi>/Akap9<+> PMID:24652767
- Hbb-b1 (hemoglobin, beta adult major chain): Hbb-b1<tm1Shs>/Hbb-b1<+> PMID:12458204
- Adam29 (a disintegrin and metallopeptidase domain 29): Adam29<em1Otin>/Adam29<em1Otin> PMID:38966569
- Eprs1 (glutamyl-prolyl-tRNA synthetase 1): Eprs1<tm1.1Xen>/Eprs1<tm1.1Xen> PMID:28178239
- Adgra1 (adhesion G protein-coupled receptor A1): Adgra1<tm1.1Zgwg>/Adgra1<tm1.1Zgwg> PMID:33824276
- Gnas (GNAS complex locus): Gnas<tm2Jop>/Gnas<+> PMID:22215617
- Ppp1r3g (protein phosphatase 1, regulatory subunit 3G): Ppp1r3g<tm1Nju>/Ppp1r3g<tm1Nju> PMID:27815211
- Hba-a1 (hemoglobin alpha, adult chain 1): Hba-a1<tm1Shs>/Hba-a1<+> PMID:12458204
- Gpr50 (G-protein-coupled receptor 50): Gpr50<tm1Dgen>/Gpr50<tm1Dgen> PMID:17957037
- Samd4 (sterile alpha motif domain containing 4): Samd4<m1Btlr>/Samd4<m1Btlr> PMID:24799716
- Akt1 (Akt serine/threonine kinase 1): Akt1<tm1Mbb>/Akt1<tm1Mbb> PMID:22037765; Akt1<tm2.1Mbb>/Akt1<tm2.1Mbb> PMID:22037765
- Opn3 (opsin 3): Opn3<tm2b(EUCOMM)Wtsi>/Opn3<tm2b(EUCOMM)Wtsi> PMID:31968245
- Adck2 (aarF domain containing kinase 2): Adck2<tm1(KOMP)Vlcg>/Adck2<+> PMID:31480808
- Gpat3 (glycerol-3-phosphate acyltransferase 3): Gpat3<tm1Reg>/Gpat3<tm1Reg> PMID:24714397
